Organism: Homo sapiens
Source: Harmonizome dataset TISSUES Text-mining Tissue Protein Expression Evidence Scores
Set type: tissue
Association: protein-tissue associations from automated text-mining of biomedical literature
Measurement: association by text-mining

Genes (470):
CD4, IL2, IL4, TBX21, GATA3, IL17A, CXCR5, STAT6, FOXP3, STAT4, NELFCD, CD79A, CD40LG, IL10, CD40, BCL6, IL5, CD19, HLA-B, THY1, TNF, CD86, IL2RA, B3GAT1, CXCL13,
OAT, CXCR3, CCL17, TGFB1, IL21, CTLA4, CD80, CCR5, CD276, CD69, NCAM1, CD5, PTPRC, CSF2, IL22, CCL22, IL13, HLA-DRB1, CCR6, MBP, IFNA1, ZBTB7B, TSLP, ICAM1, STAT3,
HLA-C, IL9, IL1B, IFNG, CCR7, CXCL10, STAT1, HLA-E, HLA-A, RORC, PTGDR2, TNFSF4, CXCL9, TLR4, CCR3, IL6, TCHH, ERVW-1, PRF1, ICOS, IL18, IL1A, ICOSLG, FASLG, CD83,
CD27, ITGAM, IL23A, TLR2, CCL13, MYD88, TRAC, MOG, IL7R, OSTC, AFF2, HLA-DMA, LCK, CD1D, GZMB, CCR8, CD7, CCL1, IL12RB1, CCL20, CIITA, CD2, IRF4, RC3H1, CCL3,
TYK2, EBI3, TFRC, KLRB1, TNFSF13B, ITGAL, LYZ, CD22, IL33R, LTA, CCL2, SOCS3, CD68, BATF, B2M, CD70, NFAT5, TXK, GFI1, SELL, IL17RE, CD58, CD38, CCL11, HLX,
IL23R, JAK3, CD8B, CD44, RAG2, IL33, ALB, TNFSF8, PMEL, IL3, CD8A, IL4R, RUNX3, IDO1, VCAM1, ZBTB32, CRLF2, PDCD1, PPBP, IL27, RBP3, TLR7, IRF1, TG, TLR9,
HLA-DPB1, TNFRSF1A, LEMD2, PI4K2B, MS4A2, CCR2, UMOD, SLAMF1, NFATC2IP, JAK2, TSPO, LRRC32, IGLV7-43, ITK, CXCL11, IL17RB, CLEC9A, ZSWIM1, H2AC20, H2AC18, H2AC19, MUC1, F8, TNFRSF18, IFNGR1,
RAG1, CCL19, CCL21, CRP, CD48, IL7, SOCS5, HSPD1, HLA-DRB4, EOMES, FCER2, CCL18, CISH, NOD2, IL27RA, ADRB2, IL31, ITGAE, PDCD1LG2, CCL4, F9, SELPLG, ZNF107, HBE1, AKAP17A,
BCR, CCL7, INS, REL, CCL5, NPB, NT5C, TGFB2, IFNB1, LAG3, CTSL, RETNLB, AHR, NFATC2, CTSS, TNFRSF1B, WDR11, LGALS2, VDR, RFXAP, MB, AICDA, SH2D1A, NOTCH1, SAG,
CARD17P, TRAV38-2DV8, CD209, SOCS1, HIVEP2, CD28, HLA-DRB5, LGALS9, NOS2, TFDP3, RHBDD3, SELP, TRIAP1, RAF1, LTB, SELE, ITGA4, LAMP1, LMTK2, ITFG1, CD6, GLB1, KRAS, IL17RA, ITGAX,
AIMP1, IL18R1, STK16, FBLL1, MIF, FLG, BTK, C3, RNASE3, IKZF2, JAK1, MAGEA3, IKZF4, IL32, GRAMD1B, CD1C, GZMA, VIP, HLA-DQB3, LRCH1, MRC1, GPR183, TLR1, CWC15, SPI1,
CYTH3, TRAF6, CD34, LOXL1, GADD45B, TNFSF10, ACTG1, PLEKHF1, CCR4, TNFRSF21, SRC, SOS1, CARD9, GK5, NPTN, JUN, IL12B, CCL8, CX3CR1, IFNAR2, IL17RC, ADA, IL15, NIBAN1, MTDH,
PARP14, ERBB2, PPP1R18, CXCR4, MLLT1, LMNA, MTOR, CCR1, MBD2, IGHV5-51, MSC, CD8B2, FBL, AADACL3, CD247, EDC4, ACTB, ZCCHC7, TSHR, INSM2, LILRB4, STAT5A, FUT7, TIA1, TFG,
IRF2, NDFIP2, FOXP1, CD72, PTGER4, SYK, CHIA, DEF6, ACP3, C5AR1, CD226, DLL4, PDC, TSPAN3, SMAD7, CRNN, AKT1, PTGDS, BTLA, GATM, ITM2C, DCT, MYO18A, KRT24, PYHIN1,
IRF8, HSPA4, FUT4, EDA, CDR2, DSG3, POU2AF1, CD163, LAT, SRSF1, BCL2L1, H1-3, C1QTNF3, TNFRSF6B, THBS3, TMEM204, LGALS1, CR2, NANP, SEMA4A, ARL14, VAV1, PLP1, ITGB7, TNFRSF25,
MALT1, MAF, ZNF185, PTPN3, ALK, HECW1, LAIR2, NT5E, TRAT1, MLANA, ACKR1, IL18BP, FGL2, DHDH, SLK, GAD2, IFNL2, IFT122, VIL1, PIM1, CDR1, HIVEP3, FLNC, DNMT3A, PAK2,
SATB1, CHID1, PRELID1, IFNGR2, RBBP5, MYOM3, IL25, ABHD2, KDM4A, CHRNB1, CCL4L2, CCL4L1, BMI1, C4BPA, PIM2, HBS1L, SLC75A1, DNMT3B, KIF20A, TIGIT, MIR212, NUF2, HELT, CHST2, MIRLET7D,
FBXO8, DPP10, RAD50, RUVBL2, CRTC2, PMCH, EPX, CRCP, LTF, BHLHE41, PDCD10, DOCK8, OXA1L, E2F6, SCGB3A1, MAP2K6, CXCL2, ARRB2, PCGF2, SWAP70, CERK, IL18RAP, MIR27B, GZMH, IRAK2,
RAB27B, LILRA6, HMGA2, TNFRSF9, QPCT, LTBR, TIMD4, PIM3, TBP, FAS, LAIR1, C1QB, CREB1, TNFSF9, SERPINB9, VIT, KRTAP1-3, BLK, CEBPB, PERP

Gene list: helper t-lymphocyte
A T-cell that participates in an immune response by recognizing a foreign antigen and secreting lymphokines to activate T cell and B cell proliferation, that usually carries CD4 molecular markers on its cell surface, and that is reduced to 20 percent or less of normal numbers in AIDS. (BRENDA Tissue and Enzyme Source Ontology, BTO_0002417)
